Organism: Saccharomyces cerevisiae S288C
Source: Alliance of Genome Resources disease annotations
Evidence codes: IEA electronic annotation

Associated genes (2):
- RPL26B (60S ribosomal protein uL24 RPL26B): implicated via orthology, IEA based on RPL26 (Hsa)
- RPL26A (60S ribosomal protein uL24 RPL26A): implicated via orthology, IEA based on RPL26 (Hsa)

Disease: Diamond-Blackfan anemia 11
A Diamond-Blackfan anemia that has material basis in heterozygous mutation in the RPL26 gene on chromosome 17p13.1.
Identifier: DOID:0111892
Synonyms: DBA11; RPL26-related Diamond-Blackfan anemia
Parent terms: is a autosomal dominant disease; is a Diamond-Blackfan anemia
